medium-chain fatty acid-CoA ligase activity
Rattus norvegicus, Gene Ontology annotations

Catalysis of the reaction: a medium-chain fatty acid + ATP + CoA = a medium-chain fatty acyl-CoA + AMP + diphosphate. A medium-chain fatty acid has an aliphatic tail containing 6 to 12 carbons.

Identifier: GO:0031956
Synonyms: medium-chain fatty-acid-CoA ligase activity; medium-chain-fatty-acid-CoA ligase activity
Parent terms: is a fatty acid-CoA ligase activity
Child terms with annotated genes: decanoate-CoA ligase activity (3)
Aspect: molecular function
Evidence codes: EXP inferred from experiment; IBA biological aspect of ancestor; IDA direct assay; IEA electronic annotation; ISO sequence orthology; ISS sequence or structural similarity

Genes annotated directly (8):
- Acsm4 (acyl-CoA synthetase medium-chain family member 4): enables, EXP PMID:12709059; IEA
- Acss3 (acyl-CoA synthetase short-chain family member 3): enables, IDA PMID:28003429
- Acsf2 (acyl-CoA synthetase family member 2): enables, IEA; ISS; IBA; ISO
- Acsm5 (acyl-CoA synthetase medium-chain family member 5): enables, IEA; ISS
- Acsm2 (acyl-CoA synthetase medium-chain family member 2): enables, IEA; ISS; ISO
- Acsl3 (acyl-CoA synthetase long-chain family member 3): enables, EXP PMID:8663269; IEA
- Acsm1 (acyl-CoA synthetase medium-chain family member 1): enables, IEA; ISO
- Acsm3 (acyl-CoA synthetase medium-chain family member 3): enables, IEA; ISS; ISO
